Organism: Homo sapiens
Source: Enrichr library Rare Diseases AutoRIF ARCHS4 Predictions
Set type: genes associated with a disease
Resource: https://amp.pharm.mssm.edu/geneshot/

Genes (200):
AAK1, ADGRL1, AFF4, AGAP1, AKAP11, AKAP13, AKT3, AMER2, ANK2, ANKRD11, ANKRD17, APBA1, APC, ARHGAP21, ARHGAP35, ARID1A, ARID1B, ASTN2, ATP9A, ATP9B, BAZ2A, BCL11B, BICD1, BLOC1S6, BLTP1,
BMPR2, BOD1L1, BRAF, BRD10, BRD2, BSN, CAMK1D, CCDC88A, CDK5R1, CELSR3, CEP170, CFLAR, CHD2, CHD3, CHD6, CHD7, CIC, CLASP1, CLASP2, CREBBP, CTNND2, DCHS1, DCX, DDX17, DYNC1H1,
EP300, EP400, FAM168A, FAM241A, FOXK1, FOXO3, FRK, GABBR1, GATAD2B, GRIN2B, GSK3B, HAPSTR1, HCFC1, HDAC4, HECA, HECTD4, HERC1, HIPK2, HIVEP2, HTT, HUWE1, INTU, IQSEC1, KALRN, KANSL1,
KAT6A, KAT6B, KCNQ3, KDM2A, KDM4B, KDM6B, KIAA1328, KIDINS220, KIF1A, KIF1B, KIF21B, KIF3C, KLF13, KMT2A, KMT2B, KMT2C, KMT2D, LENG8, LMTK2, LRRC37A4P, MACF1, MAP2, MAPT, MARF1, MECP2,
MED13L, MGRN1, MIPOL1, MPPED1, MSL1, MTCL2, MTMR3, MYCBP2, MYO5A, MYT1L, NCAM1, NCOA1, NCOA6, NCOR2, NFAT5, NFIA, NKTR, NPIPA1, NR2C2, NRXN1, NSD1, NSD3, NUMA1, OGA, PAFAH1B1,
PCLO, PCNX1, PEAK1, PGAP1, PHF12, PHF2, PHF21A, PKD1, PKD1P1, POGZ, POU3F3, PRDM2, PRR12, PRRC2B, PTPRD, PTPRS, RAI1, RAPGEF2, RBM33, REL, RERE, RP11-124L9.2, RP11-958N24.1, RPAP2, SEPTIN3,
SETBP1, SETD1B, SETD2, SFT2D2, SIK3, SKI, SLC35E2B, SMARCC2, SMG1, SOX11, SPAG9, SPEN, SPTAN1, SRCAP, SRRM2, SYNE2, SYNGAP1, SYT11, TAF1, TANC2, TAOK1, TCF20, TET3, TLE3, TMOD2,
TNRC6A, TNRC6C, TRAPPC10, TRIM2, TRRAP, TTC3, UBN2, UBR4, ULK1, VPS13D, WDFY3, WDR26, WNK1, YLPM1, ZBTB18, ZCCHC14, ZEB2, ZFYVE26, ZMIZ1, ZNF445, ZNF592, ZNF609, ZNF704, ZNF746, ZSWIM8

Set: Cataracts ataxia short stature and mental retardation
